Disease: Mild Mental Retardation
Species: Homo sapiens
Database: DisGeNET, all sources
UMLS: C0026106
Class: Mental or Behavioral Dysfunction

Score 0.1 to 0.3 (269):
MECP2, DAG1, FLNA, FMR1, GLRA1, HPRT1, NF1, PTEN, PTPN11, SOX3, TRIO, POMT1, PHF8, CAMTA1, EXOSC2, RAB3GAP2, SIN3A, CRBN, ARX, ACAT1, ACTB, ADAR, AGL, BIN1, ANK3,
APC, AQP4, ARVCF, ATP2A2, BBS1, BLM, BMPR1A, BRAF, CA8, CACNA1A, CAPN3, CDK6, ERCC8, CLCN4, TPP1, COMT, DCC, DLAT, DMD, SARDH, DNMT3A, DPYD, EP300, ERCC4, EYA1,
BPTF, FBN1, FGF14, FGFR2, B4GALNT1, GATA4, GJB2, GLB1, GLI3, GNAO1, GP1BB, GRIA3, GRIK2, HINT1, HMGCL, HNMT, HPD, NDST1, IGF1, IGF2, KCNC3, KCNJ8, KCNMA1, KIF11, LMNB1,
LRP5, LTBP2, MARS1, MGP, MT-ATP6, MTHFD1, MT-TL1, MT-TL2, MT-TN, MT-TS1, NAGA, NFE2L2, NFIX, NGF, NONO, NRAS, NTRK1, PEX10, PIGC, POU3F4, CTSA, DNAJC3, MASP1, PSMB8, PSMD12,
PYCR1, RAD51, RAF1, RARS1, RPS23, RREB1, CLIP1, RYR1, SARS1, MSMO1, SCN1A, ST3GAL3, SKIC2, SLC2A1, SMS, SOX11, SPTBN2, SRP54, SRY, TAF13, TBX1, TCF20, TFAP2A, TFAP2B, TH,
NKX2-1, TSPAN7, TTN, TTPA, HIRA, UFD1, EZR, USP7, TUSC3, KMT2D, HMGA2, LZTR1, SMC1A, ACOX2, PRSS12, AP3B1, GPAA1, CRADD, PEX11B, SMC3, CTDP1, FIBP, AIMP1, COG1, NTN1,
MED23, TECR, SEC24C, SKIC3, HDAC6, GNE, ABCC9, HUWE1, DNAL4, AASS, SPEG, WARS2, COG5, RAI1, KIF1C, KDM5B, ZMYND11, CPLX1, PNPLA6, AFG3L2, KCNQ1OT1, POLR3A, MAN1B1, PUF60, WDFY3,
TNIK, IQSEC2, SPART, POGZ, MLC1, WASHC4, SLC35A3, PDSS1, LEMD3, NUP62, FRRS1L, FTSJ1, BSCL2, SRPX2, DCPS, GMPPB, POMT2, SLC25A24, SCAPER, SLC45A1, NSDHL, SBDS, RSRC1, OTUD6B, ZFR,
SUFU, CC2D1A, QRICH1, BCOR, NSUN2, PHIP, ANO10, MSTO1, LINS1, SLC29A3, DHTKD1, POMGNT1, CHD7, POLR3B, ERMARD, ZC4H2, DNAJC12, FMN2, FERRY3, PNPLA2, THOC2, SCYL1, TBC1D24, ARID1B, PCDH19,
WDR48, GBA2, ALX4, NSD1, MBOAT7, FKRP, FAT4, FBXO31, ZC3H14, PGAP1, DCAF17, EDC3, SPG11, LMAN2L, ADAMTS10, MED25, TRAPPC9, POMK, RNF135, GNPTG, SELENOI, MTRFR, GORAB, MARS2, PRRT2,
C12orf57, SFXN4, METTL23, DNAJC21, IRAK1BP1, AMER1, AQP4-AS1, B3GALNT2, FLCN, HEPACAM, JMJD1C, STAC3, BRWD3, ZDHHC24, H19, KPNA7, RNU4ATAC, KCNMA1-AS1, SCN1A-AS1

Score below 0.1, mostly text-mined (70):
- AFF2 (ALF transcription elongation factor 2)
- FMR1 (fragile X messenger ribonucleoprotein 1)
- SLC6A8 (solute carrier family 6 member 8)
- CD38 (CD38 molecule)
- HTC2 (hypertrichosis 2 (generalized, congenital))
- RPS6KA3 (ribosomal protein S6 kinase A3)
- IL1RAPL1 (interleukin 1 receptor accessory protein like 1)
- ADA (adenosine deaminase)
- ATRX (ATRX chromatin remodeler)
- CDH11 (cadherin 11)
- CHD2 (chromodomain helicase DNA binding protein 2)
- CHRNA4 (cholinergic receptor nicotinic alpha 4 subunit)
- COX8A (cytochrome c oxidase subunit 8A)
- CREBBP (CREB binding lysine acetyltransferase)
- CTNND2 (catenin delta 2)
- CUX1 (cut like homeobox 1)
- DCX (doublecortin)
- DHCR7 (7-dehydrocholesterol reductase)
- DTNA (dystrobrevin alpha)
- FGD1 (FYVE, RhoGEF and PH domain containing 1)
- GALT (galactose-1-phosphate uridylyltransferase)
- GH1 (growth hormone 1)
- GPC3 (glypican 3)
- SMAD3 (SMAD family member 3)
- MRC1 (mannose receptor C-type 1)
- NR4A2 (nuclear receptor subfamily 4 group A member 2)
- OCRL (OCRL inositol polyphosphate-5-phosphatase)
- PAFAH1B1 (platelet activating factor acetylhydrolase 1b regulatory subunit 1)
- PMP22 (peripheral myelin protein 22)
- PTCH1 (patched 1)
- RORB (RAR related orphan receptor B)
- SLC16A2 (solute carrier family 16 member 2)
- SOX1 (SRY-box transcription factor 1)
- SOX5 (SRY-box transcription factor 5)
- CDKL5 (cyclin dependent kinase like 5)
- TCF4 (transcription factor 4)
- TGFB2 (transforming growth factor beta 2)
- UBE2A (ubiquitin conjugating enzyme E2 A)
- ARHGEF7 (Rho guanine nucleotide exchange factor 7)
- MCM3AP (minichromosome maintenance complex component 3 associated protein)
- USP34 (ubiquitin specific peptidase 34)
- ZEB2 (zinc finger E-box binding homeobox 2)
- LINC01587 (long independently transcribed non-coding RNA 1587)
- SLC9A6 (solute carrier family 9 member A6)
- NCKAP1 (NCK associated protein 1)
- CNKSR2 (connector enhancer of kinase suppressor of Ras 2)
- TRAPPC8 (trafficking protein particle complex subunit 8)
- SHANK2 (SH3 and multiple ankyrin repeat domains 2)
- CDK19 (cyclin dependent kinase 19)
- SZT2 (SZT2 subunit of KICSTOR complex)
- MLYCD (malonyl-CoA decarboxylase)
- KAT6B (lysine acetyltransferase 6B)
- SETBP1 (SET binding protein 1)
- DISC1 (DISC1 scaffold protein)
- IGHV1-12 (immunoglobulin heavy variable 1-12 (pseudogene))
- SHANK1 (SH3 and multiple ankyrin repeat domains 1)
- CDKL3 (cyclin dependent kinase like 3)
- SMOX (spermine oxidase)
- AHI1 (Abelson helper integration site 1)
- SETD5 (SET domain containing 5)
- STK32B (serine/threonine kinase 32B)
- TSPYL2 (TSPY like 2)
- NAA15 (N-alpha-acetyltransferase 15, NatA auxiliary subunit)
- CEP290 (centrosomal protein 290)
- SHANK3 (SH3 and multiple ankyrin repeat domains 3)
- TADA1 (transcriptional adaptor 1)
- RTN4RL1 (reticulon 4 receptor like 1)
- LYPD4 (LY6/PLAUR domain containing 4)
- WDR62 (WD repeat domain 62)
- TAFA2 (TAFA chemokine like family member 2)
